Organism: Homo sapiens
Source: ChEA3 tissue library, lung
Content: genes co-expressed with the factor in samples of this tissue

Co-expressed genes (300):
ZGRF1, ELF2, ZNF525, ZRANB3, ACTR3C, ZNF814, HYCC2, ATP5F1AP2, XRN1, ZNF91, SYNJ2BP, ZNF43, ZNF215, CEP76, ZNF451, UBE2Q2P1, ZNF107, FAM135A, TMEM168, ZNF460, RPS13P2, CROCCP3, GMEB1, ZNF292, MAGI2,
C2orf92, ZNF785, ZNF28, ZNF708, ACTA1, ZNF264, ZNF549, LRIG2, APOL6, SYDE2, ATF7IP, PAXIP1, ZNF568, ZNF430, FAM197Y3, ZNF736, RAB6C, PHIP, LRCH3, INPP5B, PAICSP1, QTRT2, PCDHB13, ZNF160, CTD-2245F17.3,
MAP3K13, ZNF567, FAM197Y7, RPL26P19, AGO3, TLR10, PNLIPP1, ATAD2B, ZC3H6, SMIM8, KCNN1, PIK3C3, ZNF761, KMT2C, CSPG4P12, ZNF506, ZNF626, BAZ2B, AGO4, ZNF141, ZNF737, ADRA1A, NOTCH2NLA, SMG1P1, ZNF529,
ZC3H10, PCDHB9, HELZ, LYPD5, ZNF177, NKX6-2, RP11-147I3.1, LYST, TVP23C, ZBTB37, ZNF557, CTD-2554C21.2, ZNF714, ZNF257, ZNF124, FRYL, WDR7, AAK1, HIVEP1, ZNF83, PLEKHM3, RP11-1023L17.1, TNRC6B, FAM161B, ZNF90,
EPC1, POLR1HASP, ABHD18, BRWD1, ZNF154, CENPC, ZNF552, MGA, SCAI, LNPEP, PDXDC2P, FBXL20, SP100, LCOR, HOOK3, INO80D, MDM4, P2RY11, CEP295, OLA1P3, ZSCAN25, YIPF4, ZNF587, ZNF850, ZNF417,
SLC30A4, SENP7, ZNF788P, DOP1A, KIAA1958, MCM9, FOXH1, LYRM7, ATM, ZNF347, VPS13B, POLR2J3, ACTL11P, VDAC1P4, ZFP14, HERC1, IQANK1, AKAP9, MTRNR2L1, HAUS3, OGG1, CREB1, ZNF431, ACTG1P23, SLFN12L,
TSC22D2, RP11-96C23.11, SPG11, ZNF121, PDE4DIP, ZNF254, ZNF273, KIAA0825, ZNF433, RPAP2, FAM227B, MTO1, SZT2, SHPRH, N4BP2L2, CCDC171, ATXN1, TOGARAM1, CCDC144BP, DDHD1, ANKRD12, RP11-310N16.1, YBX1P3, CHD9, ANKRD36,
APOBEC3D, MBD5, ZNF407, VCPIP1, TET2, ZNF441, CDON, RC3H1, RP11-346C16.4, IKZF2, REL, CH17-472G23.4, ASH1L, ZNF493, ZNF841, RP11-504P24.3, PTP4A2, LCN15, DISC1, DISP2, CHST12, PUS7L, NPIPB4, GTF2IP12, KLK2,
CASP10, FGF13, RAPGEF6, ZNF559, EMSY, DGKH, TOR1AIP2, ANKRD44, CFLAR, ZNF234, LINS1, ACSM2B, CCDC66, AC016549.1, LA16C-431H6.6, SLC60A2, RBMX2P3, CEP350, ZNF562, MYCBP2, UTRN, RPL23AP2, LRRC49, RP11-15G8.1, MRI1,
CARINH, PPM1K, TULP4, AC019109.1, SETDB2, ZNF85, ZNF880, NKTR, UBR2, SPECC1L-ADORA2A, CYLD, NOL9, GRM6, PDE3B, LCA5L, PAG1, CNDP1, ZNF766, ZNF253, SNX29, REV3L, TREH, SMG1P4, HMBOX1, IKZF3,
DNAI4, DLEU1, CARF, HNRNPA1P67, TTN, BLTP1, ZNF675, SP4, ZNF461, SLC2A5, CTD-2179L22.1, FRRS1L, FAM209B, TUT4, ATG9B, FKBP14, TOMM7, PHC3, JRK, RASSF9, MCTP2, ZNF468, EID2B, BHMT, TNRC6C,
MTRNR2L8, ZNF678, MIEF2, ZNF772, SRGAP3, MTRNR2L12, ZNF571, SEPTIN7P9, TMEM14EP, UBN2, GPR82, TMEM191C, TNPO3, DENND1B, ANKRD36B, PLEKHA5, ZNF528, CXXC5, ARID4B, GOLGA8R, MAP3K1, SPATA21, IFT38, KMT2A, ATF7IP2

Transcription factor: ZNF808 (zinc finger protein 808)
